aortic smooth muscle
Rattus norvegicus, TISSUES (Jensen lab), knowledge channel; confidence from 1 to 5

Identifier: BTO:0001685
Parent terms: is a smooth muscle; is a vascular smooth muscle; part of aorta
Aspect: BrendaTissueOBO

Genes annotated directly: confidence 4, UniProtKB-RC (9):
Camk2g F2r Ereg Gpr176 Fkbp1a Pln S1pr2 Slc8a1 P2ry6
